Organism: Danio rerio
Source: Alliance of Genome Resources disease annotations
Evidence codes: IEA electronic annotation

Associated genes (13):
- mhc1uba (major histocompatibility complex class I UBA): implicated via orthology, IEA based on HLA-B (Hsa)
- mhc2dab (major histocompatibility complex class II DAB gene): implicated via orthology, IEA based on HLA-DRB1 (Hsa)
- mhc2dgb (major histocompatibility complex class II DGB gene): implicated via orthology, IEA based on HLA-DRB1 (Hsa)
- mhc1zca (major histocompatibility complex class I ZCA): implicated via orthology, IEA based on HLA-B (Hsa)
- mhc1zea (major histocompatibility complex class I ZEA): implicated via orthology, IEA based on HLA-B (Hsa)
- mhc2d8.45b1 (major histocompatibility complex class II d8.45b1): implicated via orthology, IEA based on HLA-DRB1 (Hsa)
- mhc2dcb (major histocompatibility complex class II DCB gene): implicated via orthology, IEA based on HLA-DRB1 (Hsa)
- mhc2dbb (major histocompatibility complex class II DBB gene): implicated via orthology, IEA based on HLA-DRB1 (Hsa)
- mhc1uma (major histocompatibility complex class I UMA): implicated via orthology, IEA based on HLA-B (Hsa)
- mhc1zda (major histocompatibility complex class I ZDA): implicated via orthology, IEA based on HLA-B (Hsa)
- mhc1zfa (major histocompatibility complex class I ZFA): implicated via orthology, IEA based on HLA-B (Hsa)
- mhc1zja (major histocompatibility complex class I ZJA): implicated via orthology, IEA based on HLA-B (Hsa)
- mhc1zba (major histocompatibility complex class I ZBA): implicated via orthology, IEA based on HLA-B (Hsa)

Further genes annotated to more specific terms (68):
tubb4ba, tubb2, frem2b, tubb4bb, edn1, serpinf1, acta2, igfbp6b, grip1, actb1, actc2, si:dkey-30c15.12, kng1, wnt10a, hgfb, drd5a, fras1, scarf2, ube3b, lrp5, tnfa, capn5b, acte1, pnpla6, frem2a,
frem3, apoa4a, lta, fbxo7, pdgfbb, cat, actb2, med12, zgc:65894, kat6b, capn5a, il1fma, twist2, foxl2b, atoh7, apoa4b.3, colec11, hgfa, col11a1b, icam3, igfbp6a, bdnf, tubb4bl, pdgfba, acta1a,
tubb5, actc1b, apoa4b.1, fgf2, foxl2a, col11a1a, ctnnd1, smarca2, acta1b, il6, cdh1, fgf5, tubb2b, phox2a, apoa4b.2, tnfb, pnpla7b, frem1a

Disease: eyelid disease
An adnexa disease that is located in the eyelid.
Identifier: DOID:530
Synonyms: eyelid diseases
Parent terms: is a skin disease; is a eye disease
Child terms with annotated genes: ptosis (21); Barber-Say syndrome (1); familial isolated trichomegaly (1); cryptophthalmia (6); blepharophimosis (7); ectropion (3); eyelid benign neoplasm (1); blepharospasm (2); blepharitis (1); vitreous disease (27)
